# GOCC_CTF18_RFC_LIKE_COMPLEX

Organism: Mus musculus
Source: MSigDB 2026.2.Mm, GO cellular component

Ctf18 RFC-like complex

Members (7):
Chtf18, Chtf8, Dscc1, Rfc2, Rfc3, Rfc4, Rfc5

Exact source: GO:0031390
